# extrinsic component of postsynaptic early endosome membrane

Organism: Rattus norvegicus
Source: Gene Ontology annotations
Aspect: cellular component
Evidence codes: IBA biological aspect of ancestor; IDA direct assay

The component of the postsynaptic early endosome membrane consisting of gene products and protein complexes that are loosely bound to one of its surfaces, but not integrated into the hydrophobic region.

Genes annotated directly (1):
- Gripap1 (GRIP1 associated protein 1): is active in, IDA (part of glutamatergic synapse; part of hippocampal formation) PMID:20098723; IBA

Identifier: GO:0098998
Parent terms: is a extrinsic component of postsynaptic endosome membrane; part of postsynaptic early endosome membrane
